Organism: Homo sapiens
Source: Human Protein Atlas

Genes (56):
- STAT1 (signal transducer and activator of transcription 1)
- TMEM176B (transmembrane protein 176B)
- SNORC (secondary ossification center associated regulator of chondrocyte maturation)
- CNGA3 (cyclic nucleotide gated channel subunit alpha 3)
- OR5AK2 (olfactory receptor family 5 subfamily AK member 2)
- TMEM174 (transmembrane protein 174)
- OR5AK3P (olfactory receptor family 5 subfamily AK member 3 pseudogene)
- C1orf94 (chromosome 1 open reading frame 94)
- IGKV2-24 (immunoglobulin kappa variable 2-24)
- FABP9 (fatty acid binding protein 9)
- AC233755.2
- IGKV1-12 (immunoglobulin kappa variable 1-12)
- CBX1 (chromobox 1)
- TENM4 (teneurin transmembrane protein 4)
- ZNF275 (zinc finger protein 275)
- OR52N4 (olfactory receptor family 52 subfamily N member 4)
- FER (FER tyrosine kinase)
- HOXB8 (homeobox B8)
- AQP1 (aquaporin 1 (Colton blood group))
- PYCR2 (pyrroline-5-carboxylate reductase 2)
- PLAAT5 (phospholipase A and acyltransferase 5)
- RP2 (RP2 activator of ARL3 GTPase)
- HOXB9 (homeobox B9)
- PSMB8 (proteasome 20S subunit beta 8)
- P3H2 (prolyl 3-hydroxylase 2)
- IGHV4-34 (immunoglobulin heavy variable 4-34)
- GALNT15 (polypeptide N-acetylgalactosaminyltransferase 15)
- FLNC (filamin C)
- GLYATL2 (glycine-N-acyltransferase like 2)
- PRDM13 (PR/SET domain 13)
- C16orf86 (chromosome 16 open reading frame 86)
- TSHZ2 (teashirt zinc finger homeobox 2)
- MYO1A (myosin IA)
- MARCKS (myristoylated alanine rich protein kinase C substrate)
- SKAP2 (src kinase associated phosphoprotein 2)
- IGLV3-19 (immunoglobulin lambda variable 3-19)
- PSMB10 (proteasome 20S subunit beta 10)
- PCDHB4 (protocadherin beta 4)
- PSME2 (proteasome activator subunit 2)
- GPD1 (glycerol-3-phosphate dehydrogenase 1)
- SBSPON (somatomedin B and thrombospondin type 1 domain containing)
- HLA-DQB1 (major histocompatibility complex, class II, DQ beta 1)
- TMEM176A (transmembrane protein 176A)
- XG (Xg glycoprotein (Xg blood group))
- ANOS1 (anosmin 1)
- IL10RA (interleukin 10 receptor subunit alpha)
- CALHM6 (calcium homeostasis modulator family member 6)
- HLA-DPA1 (major histocompatibility complex, class II, DP alpha 1)
- DCTD (dCMP deaminase)
- IGKV3-15 (immunoglobulin kappa variable 3-15)
- ARRDC4 (arrestin domain containing 4)
- RNASE3 (ribonuclease A family member 3)
- LYRM2 (LYR motif containing 2)
- HOXD8 (homeobox D8)
- HOXB7 (homeobox B7)
- HOXD9 (homeobox D9)

Gene class: Brain expression cluster 22: Non-specific - Mixed function
